# Pontocerebellar hypoplasia type 1 ORPHA:2254

Organism: Homo sapiens
Source: Enrichr library Orphanet Augmented 2021
Set type: genes associated with a disease
Resource: http://www.orphadata.org/

Genes (104):
SRSF3, WDR76, TAF1A, CKAP2, ANP32E, DDX20, SRSF10, KIF20B, NOC3L, NUP88, ZUP1, HNRNPC, HAUS1, BLM, CENPH, CIP2A, RIOK1, RNF138, CENPK, PRPF40A, HAUS6, CCT8, BORA, MAK16, NOL11,
KIAA1586, EED, PARPBP, MAGOHB, GLMN, NUP35, NUP107, POLR1F, AGTPBP1, NAE1, UCHL5, YEATS4, BUB3, FBXO5, CCDC59, SLC25A46, LRRC40, RNGTT, RPAP3, VRK1, DDX50, LRR1, CEBPZ, COPS3, RFC4,
NOP58, EXOSC9, ABCE1, NIFK, TFAM, OBI1, INTS13, HAT1, PRIM1, ZNF92, MTF2, SAAL1, TMA16, CENPQ, LSM6, CHAC2, SASS6, DDX18, RPP30, FANCB, ASF1A, CCDC77, NAA15, SLF1, EXOSC8,
LYAR, MTBP, TRMT10C, UTP18, TIPIN, WDR36, WDR43, ZWILCH, EXOSC3, ZGRF1, EIF3M, POC5, DBF4, TGS1, NUP54, BRIX1, DEK, FANCM, SF3A3, LBR, HSPA14, EEF1E1, USP1, NEDD1, TAF5,
TMPO, RIOK2, ATAD5, UTP15
